Organism: Homo sapiens
Source: TISSUES (Jensen lab), knowledge channel; confidence from 1 to 5 (part 2 of 2)
Aspect: BrendaTissueOBO

Genes annotated directly: confidence 4, UniProtKB-RC, continued:
MT-CO1, MT-CO2, MT-CYB, MT-ND1, MT-ND2, MT-ND4L, MT-ND5, MT-ND6, MT1H, MT1X, MTA1, MTA2, MTA3, MTAP, MTARC2, MTBP, MTCH1, MTCH2, MTCL1, MTDH, MTERF1, MTERF4, MTFMT, MTFP1, MTFR1,
MTFR1L, MTFR2, MTG1, MTG2, MTHFD1L, MTHFD2, MTHFD2L, MTIF3, MTM1, MTMR2, MTMR6, MTMR8, MTMR9, MTNAP1, MTO1, MTPAP, MTR, MTREX, MTRFR, MTSS1, MTUS1, MTX1, MTX2, MUC15, MUC16,
MUC19, MUC20, MUC4, MUC5AC, MUC5B, MUC6, MUCL1, MUM1, MVB12A, MVD, MX1, MXD1, MXD3, MXRA5, MYADM, MYADML2, MYB, MYBBP1A, MYBPH, MYC, MYCBP, MYCL, MYEF2, MYH14, MYH9,
MYL12A, MYL12B, MYL2, MYL5, MYL6, MYL6B, MYL9, MYLIP, MYLK, MYNN, MYO18A, MYO18B, MYO19, MYO1A, MYO1D, MYO7A, MYO7B, MYO9A, MYO9B, MYOCD, MYOF, MYOM3, MYORG, MYOZ3, MYRIP,
MYT1L, MZF1, MZT2A, N4BP1, N4BP3, NAA15, NAA25, NAA38, NAA40, NAA60, NAAA, NAB1, NAB2, NABP1, NACA, NACA2, NADSYN1, NAE1, NAF1, NAGA, NAGK, NAGLU, NAGPA, NAIF1, NAIP,
NANOGNB, NANOGP1, NANOS1, NANOS2, NANS, NAPA, NAPB, NAPRT, NARF, NASP, NAT10, NAV2, NAXD, NBAS, NBEA, NBEAL2, NBL1, NBN, NBPF10, NBPF11, NBPF12, NBPF15, NBPF20, NBPF3, NBPF4,
NBPF9, NBR1, NCAM1, NCAM2, NCAPD2, NCAPD3, NCAPG, NCAPG2, NCAPH, NCAPH2, NCBP1, NCBP2, NCCRP1, NCDN, NCEH1, NCK1, NCK2, NCKAP1, NCKIPSD, NCLN, NCOA1, NCOA2, NCOA6, NCOA7, NCR3LG1,
NCS1, NCSTN, NDE1, NDN, NDNF, NDOR1, NDP, NDRG1, NDRG3, NDST1, NDST2, NDUFA10, NDUFA11, NDUFA13, NDUFA5, NDUFAF1, NDUFAF3, NDUFAF7, NDUFB10, NDUFB4, NDUFB7, NDUFC2, NDUFS2, NDUFS8, NDUFV3,
NEBL, NECAB3, NECAP2, NECTIN3, NECTIN4, NEDD1, NEDD4, NEDD4L, NEDD9, NEFH, NEGR1, NEIL1, NEIL2, NEK1, NEK10, NEK11, NEK2, NEK3, NEK4, NEK5, NEK6, NEK8, NELFA, NELFB, NELFE,
NEMF, NEMP1, NEMP2, NENF, NES, NET1, NETO2, NEU3, NEU4, NEURL4, NF1, NFASC, NFATC2IP, NFATC4, NFE2L2, NFE2L3, NFIB, NFIC, NFIL3, NFIX, NFKB1, NFKBIB, NFKBID, NFKBIZ, NFRKB,
NFS1, NFX1, NFXL1, NFYA, NGDN, NGLY1, NGRN, NHERF1, NHERF2, NHLRC3, NHP2, NHS, NIBAN2, NICN1, NID1, NID2, NIFK, NINL, NIPA2, NIPAL1, NIPAL3, NIPBL, NISCH, NIT2, NKAP,
NKD1, NKD2, NKIRAS1, NKIRAS2, NKX3-1, NLE1, NLK, NLRC4, NLRC5, NLRP1, NLRP4, NLRP5, NLRX1, NMB, NMBR, NME4, NME5, NME9, NMI, NMNAT1, NMRAL1, NMRK1, NMU, NMUR1, NMUR2,
NNAT, NOA1, NOB1, NOC2L, NOC3L, NOC4L, NOD1, NOD2, NOG, NOL10, NOL11, NOL9, NOMO2, NONO, NOP14, NOP16, NOP2, NOP53, NOP58, NOP9, NOS1, NOS3, NOSIP, NOSTRIN, NOTCH2NLA,
NOTCH4, NOTO, NOTUM, NOX4, NOX5, NOXO1, NOXRED1, NPAS4, NPAT, NPC1, NPC2, NPDC1, NPEPL1, NPFF, NPHP3, NPHP4, NPL, NPM1, NPNT, NPPA, NPR1, NPS, NPY1R, NPY4R, NR1D1,
NR1H2, NR1H3, NR2C1, NR2C2, NR2C2AP, NR2F1, NR2F2, NR2F6, NR3C1, NR4A2, NR6A1, NRBP2, NRDC, NRF1, NRGN, NRIP1, NRIP3, NRK, NRN1, NRP1, NRP2, NRROS, NRSN2, NRXN3, NSD2,
NSD3, NSFL1C, NSMAF, NSMCE2, NSMCE3, NSRP1, NSUN2, NSUN3, NSUN4, NSUN6, NSUN7, NT5C1B, NT5C2, NT5C3A, NT5C3B, NT5DC1, NT5DC3, NT5E, NTAQ1, NTF4, NTHL1, NTMT1, NTN1, NTRK1, NUB1,
NUBP2, NUBPL, NUCB1, NUCKS1, NUDCD2, NUDT1, NUDT10, NUDT11, NUDT12, NUDT13, NUDT14, NUDT15, NUDT16, NUDT16L1, NUDT18, NUDT21, NUDT22, NUDT3, NUDT4, NUDT5, NUDT8, NUF2, NUFIP2, NUMB, NUP107,
NUP133, NUP153, NUP155, NUP160, NUP188, NUP210, NUP210L, NUP214, NUP35, NUP37, NUP42, NUP43, NUP58, NUP62, NUP85, NUP88, NUP98, NUS1, NUSAP1, NUTF2, NUTM1, NXF1, NXF2, NXF2B, NXF3,
NXN, NXT1, NXT2, NYNRIN, OAS1, OAS2, OASL, OAT, OAZ3, OBI1, OCIAD2, OCM, OCM2, OCRL, ODAD1, ODAD2, ODAD3, ODAPH, ODC1, ODF1, ODF2, ODF2L, ODR4, OGA, OGFOD1,
OGFOD2, OGFOD3, OGFR, OGFRL1, OGN, OGT, OIP5, OLA1, OLAH, OLFML1, OLFML2B, OLIG3, OLR1, OOSP2, OPA3, OPALIN, OPHN1, OPN3, OPRK1, OPTN, OR10A3, OR10A4, OR10AD1, OR10C1, OR10J1,
OR10J5, OR10S1, OR13A1, OR13C5, OR1C1, OR1E1, OR1J2, OR1J4, OR1K1, OR1Q1, OR2A5, OR2AG1, OR2AT4, OR2L2, OR2L3, OR2M3, OR2M4, OR2T2, OR2Z1, OR4C13, OR4D1, OR4D5, OR4F6, OR4K1, OR4M1,
OR4M2, OR51E1, OR51E2, OR51G1, OR51S1, OR52D1, OR52E8, OR52H1, OR52I2, OR52K1, OR52N5, OR56A4, OR5A1, OR5A2, OR5B2, OR5C1, OR5H1, OR5H14, OR5K1, OR5L2, OR6B1, OR6F1, OR6K2, OR6Q1, OR6V1,
OR6X1, OR7A10, OR7A17, OR7A5, OR7C1, OR7D4, OR8B8, OR8D2, OR9A2, OR9A4, OR9K2, ORAI1, ORAI3, ORC2, ORC3, ORC4, ORC5, ORC6, ORMDL1, ORMDL2, ORMDL3, OSBP, OSBP2, OSBPL3, OSBPL5,
OSBPL6, OSBPL8, OSCP1, OSER1, OSGEP, OSGEPL1, OSGIN1, OSGIN2, OSMR, OSR2, OSTM1, OTOA, OTOG, OTOGL, OTUD4, OTUD6A, OTUD6B, OTUD7B, OTULIN, OVCA2, OVGP1, OVOL1, OVOL2, OXCT2, OXGR1,
OXLD1, OXSM, OXTR, P14, P2RX1, P2RX2, P2RY1, P2RY11, P2RY12, P2RY13, P2RY14, P2RY2, P2RY6, P3H1, P3H3, P4HA3, P4HTM, PAAF1, PABPC3, PABPC4, PABPC5, PABPN1L, PACRG, PACS1, PACSIN2,
PACSIN3, PAEP, PAF1, PAFAH1B1, PAFAH1B2, PAFAH1B3, PAFAH2, PAICS, PAIP1, PAIP2, PAK1, PAK1IP1, PAK2, PAK4, PALB2, PALD1, PALLD, PALS2, PAMR1, PAN2, PAN3, PANK2, PAOX, PAPLN, PAPOLA,
PAPOLB, PAPOLG, PAPPA, PAPPA-AS1, PAPPA2, PAPSS1, PAQR3, PAQR7, PAQR8, PARD3, PARD6B, PARD6G, PARG, PARK7, PARM1, PARN, PARP10, PARP11, PARP12, PARP14, PARP2, PARP9, PARPBP, PARS2, PARVA,
PARVG, PASD1, PASK, PATL1, PAX4, PAX8, PAXBP1, PAXIP1, PBK, PBLD, PBX4, PCBP2, PCCA, PCCB, PCDH12, PCDH20, PCDHA8, PCDHB11, PCDHB13, PCDHB5, PCDHB7, PCDHB8, PCDHGA11, PCF11, PCGF1,
PCGF2, PCGF5, PCGF6, PCID2, PCIF1, PCK2, PCLO, PCM1, PCMT1, PCMTD1, PCMTD2, PCNA, PCNP, PCNX4, PCOLCE, PCP2, PCSK1N, PCSK2, PCSK4, PCSK6, PCTP, PCYOX1, PCYT2, PDAP1, PDCD11,
PDCD6, PDCD6IP, PDCL, PDE11A, PDE12, PDE1A, PDE1B, PDE3A, PDE4D, PDE4DIP, PDE5A, PDE6D, PDE8A, PDE8B, PDE9A, PDF, PDGFB, PDGFC, PDGFD, PDGFRA, PDHA2, PDIA3, PDIA6, PDIK1L, PDILT,
PDK2, PDK3, PDK4, PDLIM1, PDLIM2, PDLIM5, PDLIM7, PDP1, PDP2, PDPK1, PDPR, PDSS2, PDXDC1, PDXK, PDXP, PDZD8, PDZRN3, PDZRN4, PEBP1, PECR, PEF1, PEG10, PELI1, PELI2, PELI3,
PELO, PELP1, PEMT, PEPD, PERM1, PERP, PES1, PEX11G, PEX12, PEX14, PEX19, PEX26, PEX3, PEX5, PEX7, PFDN2, PFDN4, PFDN5, PFKFB3, PFKFB4, PFKP, PFN1, PFN4, PGA3, PGA4,
PGA5, PGAM1, PGAM5, PGAP1, PGAP2, PGAP3, PGAP4, PGC, PGF, PGGT1B, PGK1, PGK2, PGLS, PGLYRP2, PGM1, PGM2L1, PGM3, PGR, PGRMC1, PGRMC2, PGS1, PHACTR2, PHACTR4, PHB1, PHC2,
PHC3, PHETA1, PHF1, PHF10, PHF13, PHF19, PHF20L1, PHF21A, PHF7, PHF8, PHKB, PHKG2, PHLDA1, PHLDA2, PHLDA3, PHLDB1, PHLDB2, PHLDB3, PHLPP1, PHLPP2, PHRF1, PHTF2, PHYKPL, PI3, PI4K2B,
PI4KA, PIAS2, PIBF1, PICALM, PID1, PIDD1, PIF1, PIGB, PIGF, PIGG, PIGH, PIGL, PIGM, PIGN, PIGO, PIGP, PIGT, PIGY, PIH1D1, PIH1D2, PIK3C2B, PIK3C2G, PIK3C3, PIK3IP1, PIK3R1,
PIK3R2, PILRB, PIM2, PIN4, PINX1, PIP, PIP4K2A, PIP4K2C, PIP4P1, PIP5K1B, PIR, PITPNA, PITPNB, PITRM1, PITX1, PITX2, PIWIL1, PIWIL2, PIWIL4, PJA1, PJA2, PKD1L1, PKD1L2, PKD2, PKD2L1,
PKD2L2, PKDREJ, PKHD1L1, PKIB, PKM, PKMYT1, PKN1, PKN2, PKN3, PKP2, PKP3, PLA1A, PLA2G12A, PLA2G2A, PLA2G4C, PLA2G6, PLA2R1, PLAA, PLAAT2, PLAAT3, PLAAT4, PLAAT5, PLAC8, PLAC9, PLAGL1,
PLAGL2, PLAT, PLAUR, PLBD1, PLBD2, PLCB1, PLCB2, PLCB3, PLCG1, PLCH1, PLCL2, PLCXD1, PLCXD3, PLD1, PLD2, PLD3, PLEC, PLEK2, PLEKHA1, PLEKHA4, PLEKHA5, PLEKHA7, PLEKHA8, PLEKHB2, PLEKHF1,
PLEKHG4, PLEKHH1, PLEKHH2, PLEKHH3, PLEKHM1, PLEKHM2, PLEKHM3, PLEKHN1, PLGRKT, PLIN2, PLIN3, PLK1, PLK3, PLK4, PLLP, PLOD1, PLOD2, PLP1, PLPBP, PLPP1, PLPP2, PLPP3, PLPP5, PLPP6, PLPP7,
PLRG1, PLS1, PLS3, PLSCR1, PLSCR2, PLSCR3, PLSCR4, PLTP, PLXDC1, PLXDC2, PLXNA2, PLXNA4, PLXNB2, PLXNC1, PLXND1, PM20D2, PMAIP1, PMEL, PMFBP1, PMM2, PMP2, PMPCA, PMVK, PNCK, PNISR,
PNKP, PNLDC1, PNMA1, PNMA2, PNMA3, PNMT, PNN, PNO1, PNP, PNPLA4, PNPLA6, PNPLA8, PNPT1, PNRC2, POC1A, POC1B, POC5, PODN, PODNL1, POF1B, POFUT2, POFUT3, POFUT4, POGK, POGLUT1,
POGLUT3, POGZ, POLA2, POLB, POLD3, POLDIP3, POLG, POLG2, POLI, POLK, POLL, POLM, POLR1A, POLR1B, POLR1D, POLR1E, POLR1G, POLR2A, POLR2F, POLR2H, POLR2I, POLR2J2, POLR2J3, POLR2K, POLR2M,
POLR3A, POLR3B, POLR3K, POM121, POM121C, POMGNT1, POMGNT2, POMP, POMT1, POMT2, PON2, POP5, POP7, POPDC1, POT1, POTED, POTEE, POU1F1, POU2F3, POU4F1, POU4F2, POU5F2, PP2D1, PPA1, PPA2,
PPAN, PPARD, PPARG, PPCS, PPDPF, PPEF1, PPFIBP2, PPHLN1, PPIB, PPIC, PPID, PPIF, PPIH, PPIL3, PPIL6, PPIP5K1, PPIP5K2, PPM1A, PPM1E, PPM1F, PPM1G, PPM1J, PPM1K, PPM1M, PPM1N,
PPOX, PPP1CA, PPP1CB, PPP1CC, PPP1R12A, PPP1R12C, PPP1R13L, PPP1R14C, PPP1R16A, PPP1R2, PPP1R21, PPP1R35, PPP1R36, PPP1R3F, PPP1R42, PPP1R7, PPP2CA, PPP2R1A, PPP2R1B, PPP2R2C, PPP2R2D, PPP2R3B, PPP2R3C, PPP2R5A, PPP2R5C,
PPP2R5E, PPP3CB, PPP3CC, PPP3R1, PPP3R2, PPP4C, PPP4R1, PPP4R2, PPP4R3A, PPP4R3B, PPP4R4, PPP5C, PPP6R1, PPP6R2, PPP6R3, PPRC1, PPT1, PRAC1, PRAME, PRAP1, PRDM10, PRDM14, PRDM16, PRDM4, PRDM9,
PRDX6, PREB, PRELID1, PRELID2, PRELID3B, PREPL, PREX2, PRG2, PRICKLE2, PRIMPOL, PRKAA1, PRKACA, PRKACB, PRKACG, PRKAG1, PRKAG2, PRKAR1A, PRKAR1B, PRKAR2A, PRKAR2B, PRKCH, PRKCI, PRKCZ, PRKD1, PRKD2,
PRKD3, PRKDC, PRKG1, PRKN, PRKRA, PRKRIP1, PRL, PRLR, PRM1, PRM2, PRMT1, PRMT2IP, PRMT5, PRMT6, PRMT7, PRMT9, PRND, PRNP, PRNT, PROCA1, PROK1, PROK2, PROKR1, PROKR2, PRORP,
PROS1, PROX2, PRPF18, PRPF19, PRPF38A, PRPF38B, PRPF39, PRPF4, PRPF40A, PRPF40B, PRPF6, PRPF8, PRPH, PRPS1L1, PRPS2, PRPSAP2, PRR11, PRR13, PRR16, PRR5, PRR5L, PRR7, PRRC1, PRRC2C, PRRG1,
PRRG4, PRRT2, PRRX2, PRSS1, PRSS12, PRSS23, PRSS36, PRSS37, PRSS38, PRSS50, PRSS54, PRSS57, PRSS58, PRSS8, PRUNE1, PRXL2A, PSAPL1, PSAT1, PSD3, PSD4, PSEN2, PSENEN, PSG1, PSG11, PSG2,
PSG3, PSG5, PSG6, PSG8, PSG9, PSIP1, PSMA1, PSMA2, PSMA3, PSMA5, PSMA6, PSMA8, PSMB2, PSMB3, PSMB6, PSMB7, PSMC1, PSMC3IP, PSMD1, PSMD10, PSMD12, PSMD14, PSMD2, PSMD5, PSMD6,
PSMD8, PSME2, PSME3, PSME3IP1, PSME4, PSPC1, PSTPIP2, PTAFR, PTBP1, PTBP3, PTCD1, PTCD2, PTCHD1, PTCHD3, PTER, PTGDR2, PTGDS, PTGER1, PTGER2, PTGER3, PTGES, PTGES3, PTGFR, PTGIR, PTGR1,
PTGR3, PTGS2, PTK2, PTK2B, PTK7, PTMA, PTN, PTP4A1, PTP4A2, PTPA, PTPDC1, PTPMT1, PTPN1, PTPN11, PTPN12, PTPN2, PTPN23, PTPN3, PTPN6, PTPN9, PTPRB, PTPRC, PTPRD, PTPRE, PTPRG,
PTPRK, PTPRR, PTPRU, PTRH1, PTRH2, PTTG1, PTTG1IP, PTX3, PUDP, PUF60, PUM1, PUM2, PUM3, PUS1, PUS10, PUS3, PUS7L, PVR, PWWP2B, PWWP3B, PXDNL, PXN, PXT1, PXYLP1, PYCR1,
PYCR2, PYGL, PYGO2, PYROXD2, PYURF, PZP, Q02387_HUMAN, Q86TU3_HUMAN, Q96MC4_HUMAN, QARS, QKI, QPRT, QRICH1, QRSL1, QSOX1, QSOX2, QTGAL, QTRT2, R3HCC1L, R3HDM1, R3HDM2, RAB10, RAB11FIP1, RAB11FIP3, RAB11FIP4,
RAB11FIP5, RAB12, RAB13, RAB14, RAB15, RAB17, RAB18, RAB1A, RAB1B, RAB21, RAB22A, RAB23, RAB24, RAB25, RAB27A, RAB27B, RAB28, RAB29, RAB2B, RAB30, RAB33B, RAB34, RAB35, RAB37, RAB3D,
RAB3GAP1, RAB3GAP2, RAB40C, RAB4A, RAB4B, RAB5A, RAB5B, RAB5C, RAB6A, RAB7A, RABAC1, RABEP1, RABEP2, RABEPK, RABGAP1, RABGEF1, RABIF, RABL2A, RABL2B, RABL3, RACGAP1, RACK1, RAD1, RAD17, RAD18,
RAD21, RAD23A, RAD23B, RAD50, RAD51, RAD51D, RAD52, RAD54B, RAD54L, RAD54L2, RAD9A, RAD9B, RADIL, RAE1, RAF1, RAG1, RAG2, RAI1, RAI14, RALBP1, RALGAPB, RALGDS, RALGPS2, RALY, RAN,
RANBP10, RANBP17, RANBP3, RANBP3L, RANBP6, RANBP9, RANGRF, RAP1B, RAP1GAP2, RAP2B, RAP2C, RAPGEF1, RAPGEF4, RARB, RARG, RARRES2, RARS2, RASA1, RASA3, RASD1, RASD2, RASGEF1C, RASGRP1, RASGRP3, RASL12,
RASSF6, RASSF7, RASSF8, RAVER1, RAVER2, RB1, RB1CC1, RBAK, RBBP4, RBBP5, RBBP8, RBBP8NL, RBCK1, RBFA, RBFOX2, RBL1, RBL2, RBM10, RBM12, RBM14-RBM4, RBM15, RBM17, RBM19, RBM22, RBM23,
RBM25, RBM26, RBM27, RBM28, RBM3, RBM33, RBM34, RBM4, RBM41, RBM44, RBM46, RBM48, RBM5, RBM7, RBMX, RBMXL2, RBMXL3, RBMY1A1, RBMY1D, RBMY1F, RBMY1J, RBPJ, RBPMS, RBPMS2, RBSN,
RBX1, RC3H1, RC3H2, RCAN1, RCAN3, RCBTB1, RCBTB2, RCC1, RCC1L, RCC2, RCE1, RCN1, RCN2, RCOR3, RDH11, RDH5, REC114, RECQL, RECQL5, REEP1, REEP3, REEP4, REEP6, REG3G, RELL1,
RELL2, REM2, REN, REP15, REPS1, REST, RET, RETREG2, RETSAT, REV1, REV3L, REXO2, REXO4, RFC1, RFC3, RFC4, RFESD, RFFL, RFK, RFPL4B, RFT1, RFWD3, RFX1, RFX2, RFX3,
RFX4, RFX5, RFX6, RFX7, RFXAP, RGL2, RGL4, RGMA, RGMB, RGPD1, RGPD2, RGPD5, RGPD6, RGS10, RGS11, RGS19, RGS2, RGS22, RGS3, RGS4, RGS5, RGS7, RGS7BP, RGSL1, RHBDD1,
RHBDF1, RHBDF2, RHBDL2, RHBG, RHCG, RHEB, RHEBL1, RHNO1, RHOBTB1, RHOD, RHOF, RHOT1, RHOT2, RHOXF1, RHOXF2, RHPN2, RIC1, RIC8A, RIC8B, RIDA, RIF1, RIGI, RILP, RIMKLB, RIN2,
RINT1, RIOK2, RIPK1, RIPOR1, RIPOR2, RIPPLY3, RITA1, RLBP1, RLIG1, RLIM, RLN1, RLN2, RMDN2, RMDN3, RMI1, RMI2, RMND1, RMP64, RNASE1, RNASE11, RNASE6, RNASE9, RNASEH1, RNASEH2B, RNASEK,
RNASEL, RND2, RND3, RNF111, RNF113A, RNF113B, RNF114, RNF115, RNF123, RNF125, RNF126, RNF128, RNF13, RNF133, RNF135, RNF138, RNF14, RNF144A, RNF144B, RNF145, RNF146, RNF148, RNF149, RNF168, RNF169,
RNF17, RNF170, RNF181, RNF182, RNF185, RNF187, RNF19A, RNF20, RNF212, RNF213, RNF214, RNF216, RNF217, RNF223, RNF25, RNF31, RNF32, RNF38, RNF4, RNF40, RNF44, RNF6, RNF7, RNFT1, RNFT2,
RNH1, RNLS, RNMT, RNPC3, RNPEP, RO60, ROBO1, ROBO2, ROBO4, ROGDI, ROMO1, ROPN1, ROPN1B, ROPN1L, RORA, RP2, RPA1, RPAIN, RPAP1, RPE, RPGRIP1L, RPL10, RPL10A, RPL10L, RPL12,
RPL13A, RPL14, RPL15, RPL17, RPL21, RPL22, RPL22L1, RPL23, RPL26, RPL28, RPL29, RPL3, RPL30, RPL31, RPL32, RPL34, RPL35, RPL35A, RPL36A, RPL37, RPL37A, RPL39L, RPL41, RPL6, RPL7,
RPL7A, RPL8, RPL9, RPLP0, RPLP1, RPLP2, RPN1, RPN2, RPP14, RPP38, RPRD1A, RPRM, RPS10, RPS11, RPS12, RPS13, RPS14, RPS15, RPS15A, RPS16, RPS17, RPS19, RPS19BP1, RPS2, RPS20,
RPS21, RPS23, RPS24, RPS25, RPS26, RPS27, RPS27A, RPS28, RPS29, RPS3, RPS3A, RPS4X, RPS4Y1, RPS5, RPS6, RPS6KA1, RPS6KA3, RPS6KB1, RPS6KC1, RPS6KL1, RPS7, RPS8, RPTOR, RPUSD4, RRAD,
RRAS, RRAS2, RRBP1, RRM1, RRM2B, RRN3, RRP1, RRP15, RRP1B, RRP7A, RRS1, RSAD1, RSBN1, RSBN1L, RSL1D1, RSPH1, RSPH6A, RSPH9, RSPO1, RSPO2, RSPO3, RSRC1, RTCB, RTEL1, RTF1,
RTKN2, RTL10, RTN4, RTTN, RUFY3, RUNDC3A, RUSC1, RUSF1, RUVBL1, RUVBL2, RXFP1, RXFP4, RXRA, RXYLT1, RYK, RYR1, RYR2, RYR3, S100A11, S100A16, S100A2, S100A4, S100A6, S100P, S100Z,
S1PR1, S1PR3, S1PR5, SACK1D, SACK1H, SACM1L, SACS, SAE1, SAMD1, SAMD4A, SAMD4B, SAMD9, SAMD9L, SAMHD1, SAP130, SAP30BP, SAR1B, SARAF, SARNP, SARS1, SART1, SART3, SASH1, SASH3, SATL1,
SAXO1, SAXO4, SAXO6, SAYSD1, SBF1, SBF2, SBNO1, SBNO2, SBSN, SCAF11, SCAF4, SCAF8, SCAMP3, SCAND3, SCAPER, SCARA3, SCARB1, SCARB2, SCARF1, SCARF2, SCCPDH, SCD, SCEL, SCFD1, SCFD2,
SCIN, SCML2, SCML4, SCN1B, SCN3A, SCNN1A, SCNN1B, SCNN1D, SCNN1G, SCO1, SCOC, SCPEP1, SCRN2, SCUBE3, SCYL1, SCYL3, SDAD1, SDC1, SDC2, SDC4, SDCBP2, SDCCAG8, SDF2, SDF2L1, SDF4,
SDHA, SDHB, SDHC, SDK2, SDR39U1, SDR42E1, SDR9C7, SDSL, SEC13, SEC14L1, SEC16A, SEC16B, SEC23A, SEC23B, SEC23IP, SEC31A, SEC31B, SEC61A1, SEC61A2, SEC62, SEC63, SECISBP2, SECISBP2L, SEL1L2, SEL1L3,
SELE, SELENBP1, SELENOW, SELPLG, SEMA3C, SEMA3D, SEMA3F, SEMA4A, SEMA5B, SEMA7A, SEMG1, SEMG2, SENP1, SENP3, SENP5, SENP6, SENP7, SENP8, SEPHS1, SEPSECS, SEPTIN1, SEPTIN10, SEPTIN11, SEPTIN12, SEPTIN14,
SEPTIN2, SEPTIN4, SEPTIN6, SEPTIN7, SEPTIN8, SERAC1, SERBP1, SERGEF, SERHL2, SERINC1, SERINC2, SERINC3, SERP1, SERPINA1, SERPINA5, SERPINB1, SERPINB13, SERPINB2, SERPINB5, SERPINB6, SERPINB8, SERPINB9, SERPINE1, SERPINE2, SERPING1,
SERPINH1, SERTAD1, SERTAD3, SESN1, SESN2, SET, SETD2, SETD3, SETD4, SETD9, SETDB1, SETDB2, SETMAR, SETX, SF3A1, SF3B2, SF3B3, SFI1, SFMBT1, SFN, SFRP4, SFSWAP, SFTPD, SFXN1, SFXN4,
SGCB, SGCD, SGCE, SGF29, SGK1, SGK3, SGMS1, SGMS2, SGO1, SGO2, SGPL1, SGPP1, SGSH, SGSM2, SGTA, SH2D3A, SH2D3C, SH2D4A, SH2D6, SH3BGRL2, SH3BP1, SH3BP2, SH3BP4, SH3BP5, SH3D19,
SH3GL1, SH3GLB1, SH3KBP1, SH3RF1, SH3RF2, SH3YL1, SHARPIN, SHB, SHBG, SHC1, SHC4, SHCBP1, SHISA2, SHISA3, SHISA5, SHISAL2A, SHKBP1, SHMT1, SHMT2, SHOC2, SHPK, SHTN1, SIAE, SIAH1, SIDT2,
SIGLEC6, SIGLECL1, SIGMAR1, SIK1, SIK3, SIKE1, SIL1, SIMC1, SIN3A, SINHCAF, SIPA1, SIPA1L2, SIRAL1, SIRAL2, SIRPA, SIRPB1, SIRPD, SIRPG, SIRT1, SIRT2, SIRT3, SIRT4, SIRT5, SIRT7, SIVA1,
SKA1, SKA3, SKAP2, SKIC8, SKIL, SKP1, SKP2, SLA2, SLAMF1, SLAMF8, SLBP, SLC10A1, SLC10A6, SLC10A7, SLC11A2, SLC12A4, SLC12A6, SLC12A7, SLC12A9, SLC13A3, SLC14A2, SLC15A3, SLC16A1, SLC16A10, SLC16A11,
SLC16A4, SLC16A5, SLC16A7, SLC16A9, SLC17A5, SLC18A2, SLC19A1, SLC19A2, SLC19A3, SLC1A1, SLC1A4, SLC1A6, SLC20A2, SLC22A11, SLC22A14, SLC22A16, SLC22A23, SLC23A2, SLC24A4, SLC24A5, SLC25A1, SLC25A10, SLC25A11, SLC25A13, SLC25A17,
SLC25A2, SLC25A24, SLC25A26, SLC25A27, SLC25A3, SLC25A30, SLC25A31, SLC25A32, SLC25A33, SLC25A35, SLC25A36, SLC25A37, SLC25A39, SLC25A4, SLC25A45, SLC25A46, SLC25A5, SLC25A6, SLC26A11, SLC26A2, SLC26A9, SLC27A1, SLC27A2, SLC27A3, SLC29A1,
SLC29A2, SLC29A3, SLC2A11, SLC2A14, SLC2A4RG, SLC2A5, SLC2A8, SLC2A9, SLC30A2, SLC30A3, SLC30A4, SLC30A5, SLC30A6, SLC30A7, SLC30A9, SLC31A1, SLC31A2, SLC33A2, SLC35A3, SLC35A4, SLC35A5, SLC35B2, SLC35C1, SLC35D1, SLC35D2,
SLC35E1, SLC35E2B, SLC35E3, SLC35F2, SLC35F6, SLC35G3, SLC36A1, SLC36A2, SLC36A3, SLC38A1, SLC38A12, SLC38A9, SLC39A1, SLC39A10, SLC39A13, SLC39A2, SLC39A3, SLC39A4, SLC39A8, SLC39A9, SLC3A2, SLC40A1, SLC41A1, SLC41A2, SLC41A3,
SLC43A2, SLC44A2, SLC44A5, SLC45A3, SLC45A4, SLC46A2, SLC46A3, SLC49A4, SLC4A10, SLC4A3, SLC4A4, SLC4A7, SLC4A9, SLC52A1, SLC52A2, SLC52A3, SLC5A3, SLC5A6, SLC60A2, SLC61A1, SLC66A2, SLC66A3, SLC67A1, SLC67A2, SLC68A1,
SLC6A14, SLC6A15, SLC6A16, SLC6A2, SLC6A4, SLC6A6, SLC6A8, SLC7A1, SLC7A11, SLC7A4, SLC7A5, SLC7A6OS, SLC7A7, SLC7A8, SLC8A1, SLC8A2, SLC9A1, SLC9A6, SLC9A8, SLC9A9, SLC9B1, SLC9B2, SLC9C1, SLC9C2, SLCO1B1,
SLCO2A1, SLCO2B1, SLCO3A1, SLCO6A1, SLF1, SLF2, SLFN13, SLFN5, SLFNL1, SLIRP, SLIT3, SLK, SLMAP, SLPI, SLTM, SLURP1, SLX1A, SLX1B, SMAD1, SMAD2, SMAD3, SMAD4, SMAD5, SMAD6, SMAD7,
SMAP1, SMARCA5, SMARCAD1, SMARCAL1, SMARCC1, SMARCD2, SMARCD3, SMARCE1, SMC1B, SMC4, SMC5, SMC6, SMCHD1, SMCO3, SMCP, SMG5, SMG6, SMG7, SMG8, SMIM12, SMIM14, SMIM15, SMIM2, SMIM20, SMN1,
SMN2, SMNDC1, SMOC2, SMOX, SMPD1, SMPD4, SMPDL3A, SMTN, SMU1, SMUG1, SMURF1, SMYD2, SMYD3, SMYD5, SNAI1, SNAI2, SNAP23, SNAP47, SNAP91, SNCA, SNCAIP, SNF8, SNIP1, SNN, SNRNP200,
SNRNP27, SNRNP40, SNRNP48, SNRNP70, SNRPB2, SNRPD1, SNRPE, SNRPG, SNRPN, SNTA1, SNTB2, SNUPN, SNW1, SNX1, SNX10, SNX11, SNX12, SNX13, SNX14, SNX17, SNX18, SNX2, SNX27, SNX29, SNX31,
SNX4, SNX5, SNX7, SOAT1, SOCS3, SOCS4, SOCS5, SOD1, SOD2, SOFU1, SOHLH1, SOHLH2, SON, SORBS1, SORBS3, SORT1, SOS1, SOS2, SOSTDC1, SOX10, SOX12, SOX13, SOX15, SOX18, SOX30,
SOX4, SOX5, SOX6, SOX9, SP1, SP100, SP140, SP140L, SP3, SP4, SP6, SP7, SP8, SPA17, SPACA1, SPACA3, SPACA4, SPACA5B, SPACA7, SPACA9, SPACDR, SPAG1, SPAG11A, SPAG11B, SPAG16,
SPAG17, SPAG5, SPAG6, SPAG7, SPAG8, SPAG9, SPAM1, SPANXA2, SPANXB1, SPANXC, SPANXD, SPARC, SPARCL1, SPATA16, SPATA17, SPATA18, SPATA19, SPATA2, SPATA20, SPATA21, SPATA22, SPATA24, SPATA31A3, SPATA31A7, SPATA31B1P,
SPATA31D1, SPATA31E1, SPATA31F1, SPATA31H1, SPATA32, SPATA33, SPATA4, SPATA6, SPATA7, SPATA9, SPATC1, SPATS2, SPATS2L, SPC25, SPCS1, SPCS2, SPDEF, SPDL1, SPDYE1, SPDYE2, SPDYE3, SPECC1, SPEF1, SPEF2, SPEG,
SPEM2, SPG11, SPG7, SPHK1, SPHK2, SPIN1, SPIN2B, SPIN4, SPINK2, SPINK6, SPINT1, SPINT2, SPINT3, SPINT4, SPIRE1, SPMAP2, SPMIP4, SPMIP6, SPMIP8, SPMIP9, SPO11, SPOCD1, SPOCK1, SPON2, SPOP,
SPOUT1, SPP1, SPPL2A, SPPL2C, SPPL3, SPRED2, SPRING1, SPRR1B, SPRTN, SPRY4, SPRYD4, SPSB2, SPSB3, SPTAN1, SPTLC1, SPTLC3, SPTSSB, SPX, SPZ1, SQSTM1, SRCAP, SRD5A3, SREBF1, SREK1, SREK1IP1,
SRGAP1, SRP14, SRP19, SRP54, SRP68, SRPK3, SRPRA, SRPX, SRPX2, SRRM1, SRRM2, SRRT, SRSF1, SRSF10, SRSF11, SRSF12, SRSF2, SRSF3, SRSF5, SRSF6, SRSF7, SRXN1, SS18L1, SSB, SSBP1,
SSBP2, SSBP3, SSH3, SSMEM1, SSNA1, SSPN, SSR1, SSR2, SSR3, SSR4, SSRP1, SSU72, SSUH2, SSX1, SSX2B, SSX2IP, SSX3, ST13, ST14, ST3GAL1, ST3GAL3, ST3GAL4, ST3GAL5, ST3GAL6, ST6GAL1,
ST6GAL2, ST6GALNAC2, ST6GALNAC3, ST7, ST7L, ST8SIA6, STAC2, STAG1, STAG3, STAM2, STAP2, STAR, STARD10, STARD13, STARD3, STARD5, STARD7, STARD8, STARD9, STAT1, STAT3, STAT4, STAT5A, STAT6, STAU1,
STEAP2, STEAP3, STIL, STIM1, STIP1, STK10, STK11, STK17A, STK17B, STK25, STK3, STK31, STK33, STK36, STK38, STK38L, STK39, STK40, STKLD1, STMN1, STN1, STOML1, STON1, STOX1, STPG1,
STRA13, STRA6, STRADB, STRAP, STRBP, STRIP1, STRN4, STS, STT3B, STX11, STX16, STX2, STX4, STX5, STX7, STXBP3, STYX, SUB1, SUCLA2, SUCLG2, SUCO, SUDS3, SUFU, SUGP1, SUGP2,
SUGT1, SULF1, SULT1A1, SULT1A3, SULT1A4, SULT2B1, SULT4A1, SUMF1, SUMF2, SUMO1, SUMO2, SUN1, SUN3, SUN5, SUPT16H, SUPT20H, SUPT3H, SUPT4H1, SUPT6H, SUPT7L, SUPV3L1, SUSD1, SUSD2, SUSD3, SUSD4,
SUSD6, SUV39H2, SUZ12, SV2B, SVEP1, SVIP, SVOPL, SWSAP1, SYAP1, SYCE1, SYCE2, SYCE3, SYCP1, SYCP2, SYCP2L, SYCP3, SYDE1, SYNCRIP, SYNE1, SYNE2, SYNJ1, SYNJ2, SYNJ2BP, SYNM, SYPL1,
SYPL2, SYT16, SYT8, SYTL1, SYTL2, SYTL4, SYTL5, SZT2, TAAR1, TAB2, TAC1, TAC3, TACC1, TACC2, TACO1, TACR1, TACR3, TACSTD2, TADA2A, TADA2B, TADA3, TAF10, TAF11, TAF15, TAF1D,
TAF1L, TAF2, TAF3, TAF5, TAF6, TAF6L, TAF7L, TAF8, TAF9, TAGLN, TAGLN2, TALDO1, TAMALIN, TANK, TAOK1, TAOK2, TAOK3, TAPBPL, TAPT1, TARDBP, TARM1, TARS1, TASOR, TASOR2, TASP1,
TATDN3, TAX1BP1, TBATA, TBC1D10A, TBC1D10B, TBC1D13, TBC1D14, TBC1D15, TBC1D16, TBC1D17, TBC1D19, TBC1D20, TBC1D22A, TBC1D22B, TBC1D23, TBC1D26, TBC1D3, TBC1D32, TBC1D3B, TBC1D3F, TBC1D3G, TBC1D4, TBC1D5, TBC1D7, TBC1D9B,
TBCA, TBCB, TBCCD1, TBCD, TBCE, TBK1, TBL3, TBP, TBPL1, TBX1, TBX21, TBX6, TBXA2R, TC2N, TCAF1, TCAP, TCEA1, TCEA2, TCEAL1, TCEAL4, TCF12, TCF15, TCF21, TCF7L2, TCP1,
TCP10L, TCP10L2, TCP10L3, TCP11, TCP11L1, TCTN1, TCTN2, TCTN3, TDO2, TDP1, TDP2, TDRD1, TDRD10, TDRD12, TDRD3, TDRD5, TDRD6, TDRD7, TDRD9, TDRP, TEAD2, TEAD4, TECPR1, TECR, TEDDM1,
TEK, TEKT1, TEKT2, TEKT3, TEKT4, TEKT5, TEKTL1, TELO2, TEN1, TENM4, TENT4B, TEPSIN, TERB1, TES, TESK2, TESMIN, TET1, TET2, TEX10, TEX101, TEX11, TEX12, TEX13A, TEX14, TEX15,
TEX19, TEX22, TEX261, TEX28, TEX28P1, TEX28P2, TEX35, TEX38, TFAP2A, TFAP2C, TFB2M, TFCP2L1, TFDP2, TFG, TFIP11, TFPI2, TFRC, TGFB1I1, TGFB3, TGFBR1, TGFBR2, TGFBR3, TGIF1, TGIF2, TGIF2LX,
TGIF2LY, TGM1, TGM2, TGM3, TGM4, TGM5, TGOLN2, THAP11, THAP12, THAP2, THAP3, THAP6, THAP8, THBS1, THBS2, THEM6, THEMIS2, THOC1, THOC2, THOC3, THOC5, THOC6, THOC7, THOP1, THPO,
THRA, THRB, THSD1, THSD4, THTPA, THUMPD3, TIA1, TIAM2, TICAM1, TICRR, TIGD4, TIGD5, TIMM13, TIMM17A, TIMM17B, TIMM23, TIMM8B, TIMM9, TIMP1, TIMP2, TIMP3, TINAGL1, TINF2, TIPARP, TIPIN,
TJAP1, TJP1, TJP2, TJP3, TK1, TK2, TKFC, TKTL1, TKTL2, TLCD1, TLCD3B, TLCD5, TLE1, TLE2, TLE3, TLE4, TLE5, TLK1, TLK2, TLL1, TLL2, TLR2, TLR3, TLR4, TLR5,
TLR6, TLR7, TLR8, TLR9, TM2D1, TM2D2, TM2D3, TM4SF19, TM7SF2, TM7SF3, TMA16, TMBIM1, TMBIM4, TMBIM6, TMC1, TMC2, TMC5, TMCO1, TMCO5A, TMED3, TMED4, TMED5, TMED7, TMEM100, TMEM106A,
TMEM106B, TMEM106C, TMEM107, TMEM109, TMEM11, TMEM115, TMEM116, TMEM117, TMEM126A, TMEM127, TMEM128, TMEM131L, TMEM132A, TMEM132B, TMEM132C, TMEM135, TMEM139, TMEM140, TMEM144, TMEM147, TMEM14B, TMEM14C, TMEM154, TMEM156, TMEM158,
TMEM161B, TMEM163, TMEM165, TMEM167A, TMEM167B, TMEM168, TMEM170A, TMEM174, TMEM176B, TMEM177, TMEM178A, TMEM179B, TMEM18, TMEM182, TMEM184B, TMEM184C, TMEM185A, TMEM186, TMEM192, TMEM196, TMEM198, TMEM200B, TMEM203, TMEM205, TMEM208,
TMEM209, TMEM217, TMEM220, TMEM231, TMEM234, TMEM237, TMEM239, TMEM245, TMEM25, TMEM254, TMEM256, TMEM258, TMEM26, TMEM260, TMEM266, TMEM31, TMEM33, TMEM38A, TMEM39B, TMEM40, TMEM41A, TMEM42, TMEM43, TMEM44, TMEM45B,
TMEM51, TMEM54, TMEM59, TMEM63B, TMEM63C, TMEM64, TMEM67, TMEM68, TMEM69, TMEM70, TMEM71, TMEM74B, TMEM78, TMEM80, TMEM86B, TMEM87A, TMEM88, TMEM97, TMEM9B, TMIGD2, TMLHE, TMOD1, TMOD3, TMPPE, TMPRSS11B,
TMPRSS12, TMPRSS13, TMPRSS2, TMPRSS4, TMSB10, TMT1A, TMTC1, TMTC3, TMUB1, TMUB2, TNFAIP2, TNFAIP3, TNFAIP8, TNFRSF10A, TNFRSF10B, TNFRSF10D, TNFRSF11B, TNFRSF12A, TNFRSF1A, TNFRSF21, TNFRSF25, TNFRSF6B, TNFRSF8, TNFSF10, TNFSF12,
TNFSF13, TNFSF13B, TNFSF15, TNFSF18, TNFSF4, TNIK, TNK2, TNKS, TNKS2, TNNT2, TNP1, TNPO3, TNRC6B, TNS2, TNS4, TOB1, TOB2, TOE1, TOLLIP, TOM1, TOM1L2, TOMM20, TOMM22, TOMM40, TOMM5,
TOMM6, TOMM70, TOP1MT, TOP3A, TOPAZ1, TOPBP1, TOPORS, TOR1AIP1, TOR2A, TOR3A, TP53BP1, TP53BP2, TP53I11, TP53INP2, TP53TG3, TP53TG3B, TP53TG3C, TP53TG5, TP63, TP73, TPBG, TPCN1, TPCN2, TPD52L2, TPGS1,
TPGS2, TPK1, TPM1, TPM3, TPM4, TPP1, TPP2, TPRG1, TPRKB, TPRN, TPRX1, TPST2, TPT1, TPTE, TPTE2, TPX2, TRA2A, TRA2B, TRADD, TRAF2, TRAF3IP2, TRAF5, TRAF6, TRAF7, TRAM2,
TRAPPC1, TRAPPC11, TRAPPC12, TRAPPC2, TRAPPC3, TRAPPC6B, TRAPPC8, TRAPPC9, TRDMT1, TREML2, TRERF1, TREX1, TRHR, TRIAP1, TRIB3, TRIM11, TRIM14, TRIM16, TRIM17, TRIM2, TRIM22, TRIM24, TRIM25, TRIM28, TRIM3,
TRIM34, TRIM36, TRIM37, TRIM41, TRIM42, TRIM43, TRIM45, TRIM48, TRIM49, TRIM49C, TRIM51, TRIM52, TRIM56, TRIM58, TRIM6, TRIM60, TRIM61, TRIM62, TRIM69, TRIM9, TRIML1, TRIML2, TRIP6, TRIT1, TRMT1,
TRMT10A, TRMT10B, TRMT10C, TRMT112, TRMT13, TRMT1L, TRMT2B, TRMT44, TRMT6, TRMT61A, TRMT61B, TRMU, TRPC4AP, TRPC6, TRPM4, TRPM7, TRPM8, TRPS1, TRPT1, TRPV1, TRPV6, TRUB1, TRUB2, TSACC, TSC1,
TSC2, TSC22D1, TSC22D3, TSC22D4, TSEN15, TSEN2, TSEN54, TSFM, TSG101, TSGA10, TSHZ2, TSHZ3, TSKU, TSLIG2, TSLP, TSNAX, TSPAN1, TSPAN14, TSPAN17, TSPAN3, TSPAN31, TSPAN5, TSPAN6, TSPO, TSPY1,
TSPYL1, TSPYL2, TSPYL4, TSPYL5, TSPYL6, TSR3, TSSK1B, TSSK2, TSSK3, TSSK4, TST, TTBK1, TTBK2, TTC1, TTC14, TTC17, TTC21A, TTC21B, TTC23L, TTC28, TTC3, TTC7A, TTC8, TTF1, TTI1,
TTI2, TTK, TTL, TTLL1, TTLL10, TTLL12, TTLL2, TTLL3, TTLL4, TTLL5, TTLL7, TTLL9, TTPAL, TTYH2, TUBA3C, TUBA3D, TUBA3E, TUBB4A, TUBB4B, TUBB6, TUBD1, TUBE1, TUBG1, TUBG2, TUBGCP3,
TUBGCP5, TUFM, TUFT1, TULP2, TUSC2, TUT1, TUT7, TVP23C, TWF1, TWF2, TWIST1, TWSG1, TXLNA, TXLNG, TXN, TXN2, TXNDC11, TXNDC12, TXNDC16, TXNDC17, TXNDC2, TXNDC9, TXNIP, TXNL4B, TXNRD1,
TXNRD2, TYMP, TYMS, TYRO3, TYW1, TYW2, TYW3, UAP1, UBA1, UBA2, UBA3, UBA52, UBAC2, UBAP1, UBAP2, UBASH3A, UBASH3B, UBB, UBC, UBE2B, UBE2D2, UBE2D3, UBE2D4, UBE2E2, UBE2G1,
UBE2H, UBE2I, UBE2J2, UBE2K, UBE2L3, UBE2M, UBE2N, UBE2NL, UBE2Q1, UBE2Q2, UBE2R2, UBE2S, UBE2V2, UBE2W, UBE3A, UBE3B, UBE3C, UBE3D, UBE4B, UBL3, UBL4B, UBL5, UBN1, UBN2, UBOX5,
UBP1, UBQLN2, UBR1, UBR2, UBR3, UBR4, UBR5, UBR7, UBTD2, UBTF, UBXN1, UBXN11, UBXN2A, UBXN6, UBXN7, UCHL5, UCK1, UCKL1, UCN, UCN2, UCP2, UEVLD, UFL1, UFM1, UFSP1,
UFSP2, UGCG, UGDH, UGGT2, UGP2, UGT2B15, UGT2B17, UGT3A1, UGT8, UHMK1, UHRF2, UIMC1, ULBP1, ULBP3, ULK2, ULK3, ULK4, UMODL1, UNC119, UNC119B, UNC45A, UNC50, UNC5B, UNC80, UNC93A,
UNC93B1, UNG, UNK, UNKL, UPF1, UPF2, UPK1B, UPK3B, UPP1, UQCC3, UQCC4, UQCRC1, UQCRC2, UQCRH, URB1, URGCP, URI1, URM1, USB1, USE1, USF1, USF3, USO1, USP1, USP10,
USP12, USP13, USP14, USP15, USP16, USP18, USP19, USP2, USP20, USP21, USP22, USP24, USP25, USP26, USP30, USP31, USP32, USP34, USP36, USP37, USP38, USP39, USP4, USP40, USP42,
USP43, USP44, USP46, USP47, USP48, USP51, USP54, USP6NL, USP7, USP8, USP9X, USP9Y, USPL1, UTP14A, UTP15, UTP25, UTP4, UTP6, UXS1, UXT, VAMP1, VAMP2, VAMP7, VANGL1, VARS1,
VARS2, VASH2, VASN, VAT1, VAX2, VCAM1, VCAN, VCL, VCP, VCPIP1, VCPKMT, VDAC2, VDR, VEGFA, VEZT, VGF, VGLL1, VGLL4, VIM, VIP, VIPR1, VIRMA, VIT, VMAC, VMP1,
VPREB3, VPS13A, VPS16, VPS18, VPS26B, VPS29, VPS33B, VPS35, VPS35L, VPS37A, VPS39, VPS41, VPS4B, VPS50, VPS51, VPS53, VPS54, VPS8, VRK2, VRK3, VRTN, VSIG1, VSIG10, VSIG4, VSNL1,
VTCN1, VTN, VWA1, VWA2, VWA5A, VWA5B1, VWF, WAC, WARS1, WASF1, WASF2, WASH6P, WASHC3, WASHC4, WBP11, WBP2, WBP2NL, WBP4, WDFY2, WDFY3, WDHD1, WDR1, WDR11, WDR13, WDR24,
WDR26, WDR33, WDR35, WDR4, WDR41, WDR44, WDR45, WDR45B, WDR47, WDR48, WDR5, WDR55, WDR59, WDR6, WDR62, WDR70, WDR73, WDR74, WDR75, WDR83OS, WDR93, WDSUB1, WEE1, WFDC1, WFDC11,
WFDC2, WHRN, WIPF2, WIPI1, WIPI2, WLS, WNT1, WNT10A, WNT10B, WNT16, WNT2, WNT3A, WNT4, WNT5A, WNT6, WNT7A, WNT7B, WSB2, WSCD2, WT1, WTAP, WWC1, WWC3, WWOX, WWP1,
WWP2, WWTR1, XAF1, XBP1, XCL1, XCL2, XIAP, XIRP2, XK, XKR3, XKR9, XKRX, XPA, XPC, XPNPEP3, XPO1, XPO5, XPO6, XPO7, XPOT, XPR1, XRCC2, XRCC3, XRCC5, XRCC6,
XRN1, XRN2, XRRA1, XXYLT1, XYLB, YAP1, YBX3, YEATS2, YIF1A, YIF1B, YIPF5, YME1L1, YOD1, YPEL1, YQ013_HUMAN, YRDC, YTHDF1, YTHDF2, YWHAE, YWHAQ, YWHAZ, YY1, YY1AP1, ZBBX, ZBED1,
ZBED2, ZBED5, ZBTB1, ZBTB10, ZBTB14, ZBTB17, ZBTB18, ZBTB20, ZBTB21, ZBTB26, ZBTB32, ZBTB33, ZBTB35, ZBTB37, ZBTB39, ZBTB4, ZBTB41, ZBTB44, ZBTB45, ZBTB46, ZBTB47, ZBTB48, ZBTB49, ZBTB6, ZBTB7B,
ZBTB8A, ZBTB8B, ZC2HC1C, ZC3H11A, ZC3H13, ZC3H14, ZC3H15, ZC3H18, ZC3H4, ZC3H7A, ZC3HAV1, ZC3HC1, ZCCHC13, ZCCHC14, ZCCHC17, ZCCHC4, ZCCHC7, ZCCHC8, ZCWPW1, ZDBF2, ZDHHC1, ZDHHC12, ZDHHC13, ZDHHC16, ZDHHC17,
ZDHHC18, ZDHHC19, ZDHHC20, ZDHHC21, ZDHHC23, ZDHHC24, ZDHHC3, ZDHHC4, ZDHHC5, ZER1, ZFAND2B, ZFAND4, ZFAND6, ZFAT, ZFP1, ZFP28, ZFP36, ZFP36L1, ZFP41, ZFP42, ZFP69, ZFP90, ZFP91, ZFPM2, ZFR,
ZFX, ZFY, ZFYVE1, ZFYVE16, ZFYVE19, ZFYVE26, ZFYVE27, ZFYVE28, ZFYVE9, ZGLP1, ZGPAT, ZGRF1, ZHX3, ZKSCAN2, ZKSCAN3, ZKSCAN8, ZMAT2, ZMIZ2, ZMPSTE24, ZMYM2, ZMYM4, ZMYM6, ZMYND10, ZMYND12, ZMYND15,
ZMYND19, ZMYND8, ZNF10, ZNF100, ZNF106, ZNF107, ZNF114, ZNF117, ZNF12, ZNF133, ZNF134, ZNF135, ZNF14, ZNF140, ZNF146, ZNF16, ZNF160, ZNF165, ZNF169, ZNF174, ZNF175, ZNF177, ZNF18, ZNF181, ZNF182,
ZNF184, ZNF19, ZNF202, ZNF205, ZNF207, ZNF211, ZNF213, ZNF219, ZNF22, ZNF221, ZNF223, ZNF224, ZNF225, ZNF227, ZNF230, ZNF233, ZNF235, ZNF24, ZNF25, ZNF251, ZNF254, ZNF256, ZNF257, ZNF26, ZNF264,
ZNF266, ZNF267, ZNF273, ZNF275, ZNF28, ZNF280B, ZNF280C, ZNF280D, ZNF281, ZNF282, ZNF284, ZNF292, ZNF3, ZNF30, ZNF300, ZNF302, ZNF318, ZNF322, ZNF324B, ZNF326, ZNF329, ZNF331, ZNF333, ZNF334, ZNF343,
ZNF345, ZNF346, ZNF347, ZNF35, ZNF350, ZNF354C, ZNF358, ZNF365, ZNF383, ZNF384, ZNF385A, ZNF385B, ZNF394, ZNF395, ZNF397, ZNF398, ZNF408, ZNF41, ZNF415, ZNF416, ZNF419, ZNF420, ZNF428, ZNF43, ZNF430,
ZNF431, ZNF432, ZNF433, ZNF436, ZNF439, ZNF44, ZNF440, ZNF443, ZNF444, ZNF449, ZNF451, ZNF454, ZNF461, ZNF462, ZNF467, ZNF473, ZNF474, ZNF479, ZNF48, ZNF480, ZNF485, ZNF487, ZNF490, ZNF493, ZNF500,
ZNF501, ZNF502, ZNF503, ZNF507, ZNF510, ZNF511, ZNF512, ZNF512B, ZNF513, ZNF518B, ZNF524, ZNF529, ZNF530, ZNF532, ZNF541, ZNF543, ZNF544, ZNF546, ZNF547, ZNF548, ZNF549, ZNF550, ZNF551, ZNF552, ZNF555,
ZNF559, ZNF564, ZNF565, ZNF567, ZNF568, ZNF569, ZNF57, ZNF571, ZNF573, ZNF574, ZNF575, ZNF577, ZNF580, ZNF581, ZNF585A, ZNF585B, ZNF586, ZNF595, ZNF596, ZNF599, ZNF600, ZNF605, ZNF606, ZNF607, ZNF608,
ZNF610, ZNF611, ZNF613, ZNF614, ZNF615, ZNF618, ZNF622, ZNF625, ZNF626, ZNF627, ZNF629, ZNF638, ZNF639, ZNF646, ZNF652, ZNF653, ZNF654, ZNF655, ZNF658, ZNF660, ZNF662, ZNF667, ZNF668, ZNF672, ZNF676,
ZNF677, ZNF678, ZNF679, ZNF680, ZNF682, ZNF683, ZNF687, ZNF688, ZNF691, ZNF692, ZNF696, ZNF7, ZNF700, ZNF701, ZNF703, ZNF704, ZNF705A, ZNF705B, ZNF706, ZNF707, ZNF709, ZNF71, ZNF711, ZNF714, ZNF724,
ZNF726, ZNF730, ZNF732, ZNF736, ZNF738, ZNF740, ZNF746, ZNF747, ZNF76, ZNF764, ZNF765, ZNF768, ZNF77, ZNF770, ZNF772, ZNF775, ZNF776, ZNF782, ZNF783, ZNF785, ZNF788P, ZNF799, ZNF8, ZNF814, ZNF816,
ZNF821, ZNF823, ZNF829, ZNF83, ZNF839, ZNF84, ZNF841, ZNF843, ZNF846, ZNF85, ZNF875, ZNF879, ZNF91, ZNF92, ZNF93, ZNFX1, ZNG1E, ZNHIT3, ZNHIT6, ZNRD2, ZNRF1, ZNRF2, ZNRF4, ZP2, ZP3,
ZP4, ZPBP, ZPBP2, ZPLD1, ZRANB1, ZRANB2, ZRANB3, ZSCAN16, ZSCAN2, ZSCAN21, ZSCAN22, ZSCAN23, ZSCAN29, ZSCAN31, ZSCAN32, ZSCAN4, ZSCAN5A, ZSWIM2, ZSWIM3, ZSWIM8, ZUP1, ZWILCH, ZXDA, ZXDC, ZYG11B,
ZYX, ZZZ3

Term: reproductive system
In women, the organs that are directly involved in producing eggs and in conceiving and carrying babies. In men, the organs directly involved in creating, storing, and delivering sperm to fertilize an egg.
Identifier: BTO:0000081
Parent terms: part of urogenital system
Child terms with annotated genes: male reproductive system (4214); female reproductive system (7981); germ cell (32)
